# decreased tidal volume

Organism: Mus musculus
Source: Mouse Genome Informatics, Mammalian Phenotype annotations of single-gene genotypes

less than the normal volume of air inspired or expired during each normal respiratory cycle

Genes whose perturbation gives this phenotype (10):
- Ache (acetylcholinesterase): Ache<tm1.1Pata>/Ache<tm1.1Pata> PMID:18977317; Ache<tm4Pata>/Ache<tm4Pata> PMID:18977317
- Cdh26 (cadherin-like 26): Cdh26<tm1.1(KOMP)Vlcg>/Cdh26<tm1.1(KOMP)Vlcg>
- Cisd2 (CDGSH iron sulfur domain 2): Cisd2<tm1Tfts>/Cisd2<tm1Tfts> PMID:19451219
- Eya3 (EYA transcriptional coactivator and phosphatase 3): Eya3<Gt(W096D02)Wrst>/Eya3<Gt(W096D02)Wrst> PMID:19102749
- Hopx (HOP homeobox): Hopx<tm1.1Joe>/Hopx<tm1.1Joe> PMID:16510470
- Kl (klotho): Kl<kl>/Kl<kl> PMID:10615062
- Pitx3 (paired-like homeodomain transcription factor 3): Pitx3<eyl>/Pitx3<eyl> PMID:20033184
- Pnck (pregnancy upregulated non-ubiquitously expressed CaM kinase): Pnck<tm1b(KOMP)Wtsi>/Y; Pnck<tm1b(KOMP)Wtsi>/Pnck<tm1b(KOMP)Wtsi>
- Unc119b (unc-119 lipid binding chaperone B): Unc119b<tm1.1(KOMP)Vlcg>/Unc119b<tm1.1(KOMP)Vlcg>
- Zscan10 (zinc finger and SCAN domain containing 10): Zscan10<Gt(285B6)1.1Cmhd>/Zscan10<Gt(285B6)1.1Cmhd> PMID:25111779

Identifier: MP:0005586
Synonyms: reduced tidal volume
Parent terms: is a abnormal tidal volume
